# Signalling to ERKs

Organism: Homo sapiens
Source: Harmonizome dataset Reactome Pathways 2014
Set type: pathway

Genes (44):
- BRAF (B-Raf proto-oncogene, serine/threonine kinase)
- CDK1 (cyclin dependent kinase 1)
- CRK (CRK proto-oncogene, adaptor protein)
- CRKL (CRK like proto-oncogene, adaptor protein)
- FRS2 (fibroblast growth factor receptor substrate 2)
- GRB2 (growth factor receptor bound protein 2)
- HRAS (HRas proto-oncogene, GTPase)
- IL6 (interleukin 6)
- IL6R (interleukin 6 receptor)
- IL6ST (interleukin 6 cytokine family signal transducer)
- JAK1 (Janus kinase 1)
- JAK2 (Janus kinase 2)
- KIDINS220 (kinase D interacting substrate 220)
- KRAS (KRas proto-oncogene, GTPase)
- MAP2K1 (mitogen-activated protein kinase kinase 1)
- MAP2K2 (mitogen-activated protein kinase kinase 2)
- MAPK1 (mitogen-activated protein kinase 1)
- MAPK11 (mitogen-activated protein kinase 11)
- MAPK12 (mitogen-activated protein kinase 12)
- MAPK13 (mitogen-activated protein kinase 13)
- MAPK14 (mitogen-activated protein kinase 14)
- MAPK3 (mitogen-activated protein kinase 3)
- MAPKAPK2 (MAPK activated protein kinase 2)
- MAPKAPK3 (MAPK activated protein kinase 3)
- NGF (nerve growth factor)
- NRAS (NRAS proto-oncogene, GTPase)
- NTRK1 (neurotrophic receptor tyrosine kinase 1)
- PLCG1 (phospholipase C gamma 1)
- PTPN11 (protein tyrosine phosphatase non-receptor type 11)
- RAF1 (Raf-1 proto-oncogene, serine/threonine kinase)
- RALA (RAS like proto-oncogene A)
- RALB (RAS like proto-oncogene B)
- RALGDS (ral guanine nucleotide dissociation stimulator)
- RAP1A (RAP1A, member of RAS oncogene family)
- RAPGEF1 (Rap guanine nucleotide exchange factor 1)
- RIT1 (Ras like without CAAX 1)
- RIT2 (Ras like without CAAX 2)
- SHC1 (SHC adaptor protein 1)
- SHC2 (SHC adaptor protein 2)
- SHC3 (SHC adaptor protein 3)
- SOS1 (SOS Ras/Rac guanine nucleotide exchange factor 1)
- SRC (SRC proto-oncogene, non-receptor tyrosine kinase)
- TYK2 (tyrosine kinase 2)
- YWHAB (tyrosine 3-monooxygenase/tryptophan 5-monooxygenase activation protein beta)

Link: http://www.reactome.org/PathwayBrowser/#/R-HSA-187687
